Kinase: RIPK1 (receptor interacting serine/threonine kinase 1)
Organism: Homo sapiens
Source: KEA3, mentha library
Content: binding partners from mentha

Interacting proteins (102):
- ACTG1 (actin gamma 1)
- ANXA1 (annexin A1)
- AP1M2 (adaptor related protein complex 1 subunit mu 2)
- ATG7 (autophagy related 7)
- BIRC2 (baculoviral IAP repeat containing 2)
- BIRC3 (baculoviral IAP repeat containing 3)
- CAD (carbamoyl-phosphate synthetase 2, aspartate transcarbamylase, and dihydroorotase)
- CASP10 (caspase 10)
- CASP8 (caspase 8)
- CCDC50 (coiled-coil domain containing 50)
- CDC37 (cell division cycle 37, HSP90 cochaperone)
- CDC42BPB (CDC42 binding protein kinase beta)
- CFLAR (CASP8 and FADD like apoptosis regulator)
- CHUK (component of inhibitor of nuclear factor kappa B kinase complex)
- CLIP3 (CAP-Gly domain containing linker protein 3)
- CRADD (CARD and death domain containing adaptor protein)
- CYLD (CYLD lysine 63 deubiquitinase)
- DAB2IP (DAB2 interacting protein)
- DAXX (death domain associated protein)
- DNAJA1 (DnaJ heat shock protein family (Hsp40) member A1)
- EGFR (epidermal growth factor receptor)
- EGLN3 (egl-9 family hypoxia inducible factor 3)
- ERN1 (endoplasmic reticulum to nucleus signaling 1)
- FADD (Fas associated via death domain)
- FAS (Fas cell surface death receptor)
- FGL1 (fibrinogen like 1)
- GPX7 (glutathione peroxidase 7)
- HERC2 (HECT and RLD domain containing E3 ubiquitin protein ligase 2)
- HSCB (HscB mitochondrial iron-sulfur cluster cochaperone)
- HSP90AA1 (heat shock protein 90 alpha family class A member 1)
- HSP90AB1 (heat shock protein 90 alpha family class B member 1)
- HSPA1A (heat shock protein family A (Hsp70) member 1A)
- HSPA1L (heat shock protein family A (Hsp70) member 1 like)
- HSPA5 (heat shock protein family A (Hsp70) member 5)
- HSPA8 (heat shock protein family A (Hsp70) member 8)
- HSPA9 (heat shock protein family A (Hsp70) member 9)
- IKBKB (inhibitor of nuclear factor kappa B kinase subunit beta)
- IKBKG (inhibitor of nuclear factor kappa B kinase regulatory subunit gamma)
- ITCH (itchy E3 ubiquitin protein ligase)
- KHDRBS1 (KH RNA binding domain containing, signal transduction associated 1)
- LRRK2 (leucine rich repeat kinase 2)
- LTA (lymphotoxin alpha)
- MAP3K14 (mitogen-activated protein kinase kinase kinase 14)
- MAP3K3 (mitogen-activated protein kinase kinase kinase 3)
- MAP3K7 (mitogen-activated protein kinase kinase kinase 7)
- MAP3K8 (mitogen-activated protein kinase kinase kinase 8)
- MLF1 (myeloid leukemia factor 1)
- MLKL (mixed lineage kinase domain like pseudokinase)
- NOD2 (nucleotide binding oligomerization domain containing 2)
- NTAN1 (N-terminal asparagine amidase)
- NUMBL (NUMB like endocytic adaptor protein)
- OPTN (optineurin)
- OTUD1 (OTU deubiquitinase 1)
- PELI1 (pellino E3 ubiquitin protein ligase 1)
- PGAM5 (PGAM family member 5, mitochondrial serine/threonine protein phosphatase)
- PIDD1 (p53-induced death domain protein 1)
- PYCARD (PYD and CARD domain containing)
- RBCK1 (RANBP2-type and C3HC4-type zinc finger containing 1)
- RCN2 (reticulocalbin 2)
- RFFL (ring finger and FYVE like domain containing E3 ubiquitin protein ligase)
- RIPK1 (receptor interacting serine/threonine kinase 1)
- RIPK2 (receptor interacting serine/threonine kinase 2)
- RIPK3 (receptor interacting serine/threonine kinase 3)
- RNF11 (ring finger protein 11)
- RNF216 (ring finger protein 216)
- RNF31 (ring finger protein 31)
- RPL23 (ribosomal protein L23)
- SLC25A5 (solute carrier family 25 member 5)
- SQSTM1 (sequestosome 1)
- TAB2 (TGF-beta activated kinase 1 (MAP3K7) binding protein 2)
- TAX1BP1 (Tax1 binding protein 1)
- THSD4 (thrombospondin type 1 domain containing 4)
- TICAM1 (TIR domain containing adaptor molecule 1)
- TIMM50 (translocase of inner mitochondrial membrane 50)
- TLR3 (toll like receptor 3)
- TNF (tumor necrosis factor)
- TNFAIP3 (TNF alpha induced protein 3)
- TNFRSF10B (TNF receptor superfamily member 10b)
- TNFRSF1A (TNF receptor superfamily member 1A)
- TNFRSF1B (TNF receptor superfamily member 1B)
- TNFRSF25 (TNF receptor superfamily member 25)
- TNFSF10 (TNF superfamily member 10)
- TRADD (TNFRSF1A associated via death domain)
- TRAF1 (TNF receptor associated factor 1)
- TRAF2 (TNF receptor associated factor 2)
- TRAF3 (TNF receptor associated factor 3)
- TRAF5 (TNF receptor associated factor 5)
- TRIM27 (tripartite motif containing 27)
- TRIM38 (tripartite motif containing 38)
- TRPC4AP (transient receptor potential cation channel subfamily C member 4 associated protein)
- TUBA3D (tubulin alpha 3d)
- TUBB (tubulin beta class I)
- TUBB4A (tubulin beta 4A class IVa)
- UBC (ubiquitin C)
- UBE2N (ubiquitin conjugating enzyme E2 N)
- USP2 (ubiquitin specific peptidase 2)
- USP21 (ubiquitin specific peptidase 21)
- USP4 (ubiquitin specific peptidase 4)
- XAF1 (XIAP associated factor 1)
- XIAP (X-linked inhibitor of apoptosis)
- YOD1 (YOD1 deubiquitinase)
- ZBP1 (Z-DNA binding protein 1)
